Disease: amelogenesis imperfecta type 3C
Species: Rattus norvegicus
Database: Rat Genome Database disease ontology annotations
Description: An amelogenesis imperfecta type 3 that is characterized by hypocalcified enamel in both the primary and secondary dentition and that has material basis in homozygous mutation in the RELT gene on chromosome 11q13.
Identifier: DOID:0111722
Synonyms: AI3C; amelogenesis imperfecta, hypocalcification type, autosomal recessive; amelogenesis imperfecta type IIIC; RELT-RELATED CONDITION
Parent terms: is a autosomal recessive disease; is a amelogenesis imperfecta type 3
Evidence codes: ISO sequence orthology; ISS sequence or structural similarity

Genes annotated directly (1):
- Relt (RELT, TNF receptor): ISO from OMIM; ISO from ClinVar PMID:25741868; ISS from MouseDO
